Organism: Homo sapiens
Source: Enrichr library Rummagene kinases
Set type: gene sets mined from supplementary tables of open-access papers
Resource: https://rummagene.com/

Genes (33):
- CREG1 (cellular repressor of E1A stimulated genes 1)
- GBP3 (guanylate binding protein 3)
- KRT16 (keratin 16)
- CCL21 (C-C motif chemokine ligand 21)
- CFB (complement factor B)
- INSIG1 (insulin induced gene 1)
- AQP3 (aquaporin 3 (Gill blood group))
- BCL6 (BCL6 transcription repressor)
- TMEM59 (transmembrane protein 59)
- SDCBP (syndecan binding protein)
- MVP (major vault protein)
- KYNU (kynureninase)
- SOD2 (superoxide dismutase 2)
- VAV3 (vav guanine nucleotide exchange factor 3)
- PYHIN1 (pyrin and HIN domain family member 1)
- MAFB (MAF bZIP transcription factor B)
- KLRC4-KLRK1 (KLRC4-KLRK1 readthrough)
- GBP2 (guanylate binding protein 2)
- CTSD (cathepsin D)
- PNRC1 (proline rich nuclear receptor coactivator 1)
- PDZK1IP1 (PDZK1 interacting protein 1)
- GEM (GTP binding protein overexpressed in skeletal muscle)
- NFKBIA (NFKB inhibitor alpha)
- TKT (transketolase)
- IL1R1 (interleukin 1 receptor type 1)
- KLRK1 (killer cell lectin like receptor K1)
- GADD45G (growth arrest and DNA damage inducible gamma)
- GBP1 (guanylate binding protein 1)
- SCD (stearoyl-CoA desaturase)
- NFIL3 (nuclear factor, interleukin 3 regulated)
- MNDA (myeloid cell nuclear differentiation antigen)
- IFNGR1 (interferon gamma receptor 1)
- TP53INP1 (tumor protein p53 inducible nuclear protein 1)

Gene set: PMC6556210-NIHMS1523526-supplement-Sup Table 5.xls-Sheet1-Supplementary Table 5 Genes Contained In The Non-Canonical MET Signature MET
Study: PMC6556210
